# ecdysteroid metabolic process

Organism: Drosophila melanogaster
Source: Gene Ontology annotations
Aspect: biological process
Evidence codes: IDA direct assay; IEA electronic annotation; IGC genomic context; ISS sequence or structural similarity

The chemical reactions and pathways involving ecdysteroids, a group of polyhydroxylated ketosteroids ubiquitous in insects and other arthropods, in which they initiate post-embryonic development, including the metamorphosis of immature forms and the development of the reproductive system and the maturation of oocytes in adult females.

Genes annotated directly (14):
- CG9512 (uncharacterized protein): involved in, IGC PMID:17498303; ISS PMID:17498303
- CG9514 (uncharacterized protein): involved in, IGC PMID:17498303; ISS PMID:17498303
- phtm (phantom): involved in, IEA
- fiz (fezzik): involved in, IGC PMID:17498303; ISS PMID:17498303
- Epp (Ecdysteroid phosphate phosphatase): involved in, IDA PMID:17348005
- CG12539 (uncharacterized protein): involved in, IGC PMID:17498303; ISS PMID:17498303
- CG9518 (uncharacterized protein): involved in, IGC PMID:17498303; ISS PMID:17498303
- CG9519 (uncharacterized protein): involved in, IGC PMID:17498303; ISS PMID:17498303
- CG9522 (uncharacterized protein): involved in, IGC PMID:17498303; ISS PMID:17498303
- CG45065 (uncharacterized protein): involved in, IGC PMID:17498303; ISS PMID:17498303
- CG9521 (uncharacterized protein): involved in, IGC PMID:17498303; ISS PMID:17498303
- CG12398 (uncharacterized protein): involved in, IGC PMID:17498303; ISS PMID:17498303
- Cyp18a1 (Cytochrome P450 18a1): involved in, IEA
- CG9503 (uncharacterized protein): involved in, IGC PMID:17498303; ISS PMID:17498303

Further genes annotated to more specific terms (19):
Cyp6t3, dib, ecd, Eo, GstE14, Marf, mld, Npc1a, Npc2a, Npc2b, nvd, sad, scu, shd, spo, spok, sro, usp, woc

Identifier: GO:0045455
Synonyms: ecdysteroid metabolism
Parent terms: is a steroid metabolic process; is a ketone metabolic process; is a hormone metabolic process; part of instar larval or pupal development
Child terms with annotated genes: ecdysone metabolic process (14); ecdysteroid biosynthetic process (18); ecdysteroid catabolic process (1)
